# Sex Reversal

Organism: Homo sapiens
Source: Harmonizome dataset DisGeNET Gene-Phenotype Associations
Set type: phenotype
Association: gene-phenotype associations curated from genetic association studies
Measurement: genetic association by data aggregation from genome-wide association and other genetic association studies

Development of the reproductive system is inconsistent with the chromosomal sex. (Human Phenotype Ontology, HP_0012245)

Genes (14):
SOX9, AKR1C2, AKR1C4, CILK1, RSPO1, NR5A1, MAP3K1, CBX2, DHH, WNT4, ZFPM2, SRY, NR0B1, CYP11A1

Link: https://www.disgenet.org/browser/0/1/0/C4022995
